SMR000040087
Homo sapiens, Probes & Drugs

Targets (15):
- MAPT (microtubule associated protein tau): biochemical pActivity 4.82
- KMT2A (lysine methyltransferase 2A): biochemical pActivity 4.45
- FBXO3 (F-box protein 3): biochemical pActivity 6.11
- RORC (RAR related orphan receptor C): biochemical pActivity 4.8
- ALDH1A1 (aldehyde dehydrogenase 1 family member A1): biochemical pActivity 4.55
- NPSR1 (neuropeptide S receptor 1): biochemical pActivity 6.9
- GAA (alpha glucosidase): biochemical pActivity 4.7
- GLA (galactosidase alpha): biochemical pActivity 4.45
- KDM4E (lysine demethylase 4E): biochemical pActivity 4.85
- POLB (DNA polymerase beta): biochemical pActivity 4.4
- MEN1 (menin 1): biochemical pActivity 4.88
- HPGD (15-hydroxyprostaglandin dehydrogenase): biochemical pActivity 4.5
- HTT (huntingtin): biochemical pActivity 5.5
- LMNA (lamin A/C): biochemical pActivity 4.7
- HIF1A (hypoxia inducible factor 1 subunit alpha): biochemical pActivity 5.1
